GO term: lyase activity
Species: Xenopus tropicalis
Database: Gene Ontology annotations
Description: Catalysis of the cleavage of C-C, C-O, C-N and other bonds by other means than by hydrolysis or oxidation, or conversely adding a group to a double bond. They differ from other enzymes in that two substrates are involved in one reaction direction, but only one in the other direction. When acting on the single substrate, a molecule is eliminated and this generates either a new double bond or a new ring.
Identifier: GO:0016829
Parent terms: is a catalytic activity
Child terms with annotated genes: protoporphyrin ferrochelatase activity (1); carbon-carbon lyase activity (52); carbon-oxygen lyase activity (67); carbon-nitrogen lyase activity (14); carbon-sulfur lyase activity (14); phosphorus-oxygen lyase activity (28); protein-DNA covalent cross-linking activity (1)
Aspect: molecular function
Evidence codes: IEA electronic annotation

Genes annotated directly: enables, IEA (11):
- acod1 (aconitate decarboxylase 1)
- acod1la (aconitate decarboxylase 1 like gene a [provisional])
- acod1lb (aconitate decarboxylase 1 like gene b)
- dera (deoxyribose-phosphate aldolase (putative))
- fh (fumarate hydratase)
- hoga1 (4-hydroxy-2-oxoglutarate aldolase 1)
- mocos (molybdenum cofactor sulfurase)
- npl (N-acetylneuraminate pyruvate lyase (dihydrodipicolinate synthase))
- tha1 (threonine aldolase 1)
- tsen2 (tRNA splicing endonuclease subunit 2)
- tsen34 (tRNA splicing endonuclease subunit 34)

Further genes annotated to more specific terms (167):
pam, tkfc, echdc2, gmds, ca7, nthl1, LOC101732945, pisd, adcy5, echdc1, adsl, paics.2, azin2, ca3, chac1, amd1, ireb2, echs1, srr, eno3, cth, hacd4, hmgcl, XB5822195, naxd,
neil3, hmces, alkbh1, ca11, LOC100498433, urod, uros, hacd2, urad, gucy2c, fasn, LOC100496629, l3hypdh, ca4.2, uxs1, pcbd2, mlycd, mgst2, ca13, gucy2f, aco2, umps, gadl1, pisdl, neil2,
acmsd, uroc1, gad1.2, ca2, ltc4s.2, ggact, fech, hmgcll1, aldob, LOC100485794, ca14, eno1, LOC116406730, hsd17b4, odc1, aldoc, kyat1, mvd, sds, hacl1, hdc, ddc, gad2, glo1, cry-dash,
cenpv, LOC100489435, mocs1, aldoa, coq4, rnaset2, adcy1, adcy6, mgst3, LOC100496280, csad, tgds, XB5796436, aco1, polb, adcy7, LOC100144974, dglucy, hal, alox5ap, echdc3, ca4, gucy2d, hacd3, apip,
sh2d3c, scly, adcy9, gucy1a1, clybl, tpi1, asl, ca12, dnajc27, ggct, npr1, azin1, XB5797209, hadha, ogg1, ggcx, chac2, ehhadh, cfh, adcy4, hal.2, gucy1b2, enosf1, ddt, ppcdc,
npr2, ca10, pts, pck2, hccs, tbxas1, tyw1, etnppl, sgpl1, adcy8, ptgis, pdxdc1, gucy2dl, ca6, gucy2g, gucy1a2, LOC100498594, sdsl, XB5887600, ca9, pcbd1, rps3, hacd1, ltc4s, cbs,
fahd1, LOC100127860, alad, ca5a, eno4, gatd1, ftcd, ca1, LOC101732477, kyat3, gad1, auh, pck1, ca8, aplf, dcph1, gucy1b1
